Organism: Homo sapiens
Source: DisGeNET, all sources
Class: Disease or Syndrome

Score below 0.1, mostly text-mined (63):
- TNF (tumor necrosis factor)
- FN1 (fibronectin 1)
- IL6 (interleukin 6)
- MMP9 (matrix metallopeptidase 9)
- TGFB1 (transforming growth factor beta 1)
- TP53 (tumor protein p53)
- BCL2 (BCL2 apoptosis regulator)
- CD68 (CD68 molecule)
- HSPB1 (heat shock protein family B (small) member 1)
- HSPB2 (heat shock protein family B (small) member 2)
- IFNG (interferon gamma)
- IL1B (interleukin 1 beta)
- CXCL8 (C-X-C motif chemokine ligand 8)
- MMP1 (matrix metallopeptidase 1)
- MMP2 (matrix metallopeptidase 2)
- PTCH1 (patched 1)
- PTGS2 (prostaglandin-endoperoxide synthase 2)
- TIMP1 (TIMP metallopeptidase inhibitor 1)
- HSPB3 (heat shock protein family B (small) member 3)
- BTF3P11 (basic transcription factor 3 pseudogene 11)
- CASP3 (caspase 3)
- CD8A (CD8 subunit alpha)
- CD14 (CD14 molecule)
- CDH1 (cadherin 1)
- EDA (ectodysplasin A)
- FGF2 (fibroblast growth factor 2)
- FHIT (fragile histidine triad diadenosine triphosphatase)
- GLI1 (GLI family zinc finger 1)
- HIF1A (hypoxia inducible factor 1 subunit alpha)
- HSPA4 (heat shock protein family A (Hsp70) member 4)
- HSPD1 (heat shock protein family D (Hsp60) member 1)
- HSPG2 (heparan sulfate proteoglycan 2)
- ICAM1 (intercellular adhesion molecule 1)
- IL1A (interleukin 1 alpha)
- IL10 (interleukin 10)
- IL17A (interleukin 17A)
- KRT13 (keratin 13)
- LGALS1 (galectin 1)
- LGALS3 (galectin 3)
- LGALS7 (galectin 7)
- MDM2 (MDM2 proto-oncogene)
- MME (membrane metalloendopeptidase)
- MMP13 (matrix metallopeptidase 13)
- MT-CO2 (mitochondrially encoded cytochrome c oxidase II)
- NME1 (NME/NM23 nucleoside diphosphate kinase 1)
- TNFRSF11B (TNF receptor superfamily member 11b)
- SMO (smoothened, frizzled class receptor)
- SPP1 (secreted phosphoprotein 1)
- TIMP2 (TIMP metallopeptidase inhibitor 2)
- VDR (vitamin D receptor)
- VEGFA (vascular endothelial growth factor A)
- TP63 (tumor protein p63)
- TNFRSF11A (TNF receptor superfamily member 11a)
- CD83 (CD83 molecule)
- CD163 (CD163 molecule)
- PDPN (podoplanin)
- B3GAT1 (beta-1,3-glucuronyltransferase 1)
- HSPA14 (heat shock protein family A (Hsp70) member 14)
- IL17D (interleukin 17D)
- MYDGF (myeloid derived growth factor)
- IL27 (interleukin 27)
- LGALS7B (galectin 7B)
- MTCO2P12 (MT-CO2 pseudogene 12)

Disease: Radicular Cyst
UMLS: C0034543
